Organism: Homo sapiens
Source: Rat Genome Database disease ontology annotations
Evidence codes: EXP inferred from experiment

Genes annotated directly (1):
- TRH (thyrotropin releasing hormone): EXP from CTD PMID:416961

Disease: Stupor
A state of reduced sensibility and response to stimuli which is distinguished from COMA in that the person can be aroused by vigorous and repeated stimulation. The person is still conscious and can make voluntary movements. It can be induced by CENTRAL NERVOUS SYSTEM AGENTS. The word derives from Latin stupere and is related to stunned, stupid, dazed or LETHARGY.
Identifier: DOID:9006315
Synonyms: Narcosis
Parent terms: is a Unconsciousness
